Organism: Homo sapiens
Source: KEA3, ARCHS4.coexp library
Content: genes co-expressed with the kinase across public RNA-seq samples

Co-expressed genes (300):
ABCC1, ACACB, ACADVL, ACIN1, ACTN2, ACTR2, ADCY6, ADCY7, ADD1, ADGRA2, AFF1, AHNAK, AHSA2P, AKNA, AKT2, ANAPC2, ANKHD1-EIF4EBP3, ANKLE2, ANKRD52, ANP32A, ANXA6, ARAP1, ARHGAP17, ARHGEF1, ARHGEF2,
ARHGEF6, ASB2, ASXL1, ATF6B, ATG2B, ATM, ATP2A2, ATP2B4, ATP8B2, ATXN2L, ATXN7L3, BAG6, BAZ2A, BLTP2, BRD2, BTBD2, CABIN1, CALCOCO1, CARMIL2, CCAR2, CCDC69, CFLAR, CHD3, CHPF2, CIITA,
CIRBP, CLUH, CMTR1, CNOT1, COQ8A, CPSF7, CRAMP1, CSNK1D, CTDSP2, CYBRD1, DAZAP1, DCAF8, DDI2, DDX17, DDX39B, DDX42, DENND11, DIAPH1, DLST, DNM2, DOCK2, DOCK8, EEF2, EHBP1L1, EML3,
ENGASE, EPN1, ERAP1, ERGIC1, ESYT2, ETS1, EXOC7, FAM120A, FAM168B, FAM53B, FAM78A, FBRS, FHL1, FNBP1, FOXK1, FOXN3, FUS, FYCO1, GANAB, GATD1, GBF1, GCN1, GGA2, GIGYF1, GLYR1,
GPR107, GRK2, GTF2I, GTF3C1, H6PD, HDAC7, HERC2, HGSNAT, HIF1AN, HNRNPL, HNRNPUL1, HNRNPUL2, HNRNPUL2-BSCL2, HSPB6, HUWE1, IGF2R, ILF3, INO80E, INPP5D, INPPL1, INTS3, ISY1-RAB43, ITGA7, JADE2, JPH2,
KANK2, KAT2A, KDM3B, KDM4B, KDM5C, KHNYN, KHSRP, KIF1C, KLF13, KMT2B, KMT2D, LAMB2, LDB1, LDB3, LENG8, LIMD1, LNPEP, LRP1, LTBP3, MAML1, MAN2C1, MAST2, MAU2, MAVS, MCM3AP,
MED12, MEF2D, MFN2, MICAL3, MKNK2, MLLT6, MLXIP, MOGS, MPRIP, MT-ND5, MTA1, MTA2, MTOR, MYH9, MYO18A, MYO9B, NBR1, NEURL4, NFE2L1, NNT, NOP53, NOP9, NPLOC4, NR2C2, NUMA1,
NUP210, OBSCN, OGDH, OGT, PABPC4, PACS1, PAN2, PBX2, PBXIP1, PCBP2, PCNX1, PCSK7, PDGFRB, PEX26, PEX6, PHC3, PHF12, PIK3CD, PKD1P1, PKN1, PLCG1, PLEKHA2, POLE, POM121, PPP1R9B,
PPP2R3B, PPP6R1, PRKACA, PRKCSH, PROB1, PRPF8, PRRC2A, PRRC2B, PSD4, RAB5B, RAPGEF1, RBL2, REPIN1, RIC1, RNF150, RPL17P49, RXRB, SBF1, SDHC, SEC16A, SEPTIN9, SETD7, SF1, SF3A1, SH3PXD2A,
SIDT2, SIK2, SKI, SLC12A4, SLC35E2B, SLC38A10, SLC7A6, SMCR8, SMG1, SNRNP70, SNX1, SNX19, SP1, SPG11, SPN, SRCAP, SREBF2, SRRM2, STAT5B, STAT6, STIM1, STK11, SUGP2, SUN2, SUPT6H,
SVIL, SYMPK, SYNE3, SYNPO, SZRD1, TAF1, TAF15, TAOK2, TBC1D2B, TEP1, TGFBR2, TGOLN2, TLE5, TLN1, TMEM259, TMT1A, TNFSF12, TNRC18, TNS1, TNS2, TPCN1, TPT1, TRIM41, TRIM56, TRIP12,
TRRAP, TSC2, TUBGCP6, TYK2, U2AF2, UBE3C, UBR4, UBTF, UGGT1, UPF1, USP19, USP24, VARS2, WASH5P, WDR6, WDR81, WDR82, WDTC1, WNK1, ZC3H7B, ZNF316, ZNF318, ZNF445, ZNF664, ZSWIM8

Kinase: NEK9 (NIMA related kinase 9)
